GO term: protein localization to early endosome
Species: Sus scrofa
Database: Gene Ontology annotations
Description: A process in which a protein is transported to, or maintained in, a location within an early endosome.
Identifier: GO:1902946
Synonyms: protein localisation in early endosome; protein localisation to early endosome; protein localization in early endosome
Parent terms: is a protein localization to endosome
Aspect: biological process
Evidence codes: IEA electronic annotation

Genes annotated directly (2):
- NRP1 (neuropilin 1): involved in, IEA
- RAB5A (RAB5A, member RAS oncogene family): involved in, IEA
